LEVAMLODIPINE MALEATE
Homo sapiens, DGIdb

Targets (4):
- CACNA1D (calcium voltage-gated channel subunit alpha1 D): blocker; ChEMBL
- CACNA1F (calcium voltage-gated channel subunit alpha1 F): blocker; ChEMBL
- CACNA1S (calcium voltage-gated channel subunit alpha1 S): blocker; ChEMBL
- CACNA1C (calcium voltage-gated channel subunit alpha1 C): blocker; ChEMBL
